Organism: Homo sapiens
Source: Enrichr library DisGeNET
Set type: genes associated with a disease
Resource: https://www.disgenet.org

Genes (13):
NCR1 IL2RA KITLG POMC IL17D KRT20 CTSG KIT MS4A1 NTSR1 TFIP11 NTS IL22

Gene list: Urticaria Pigmentosa
